Organism: Xenopus tropicalis
Source: Gene Ontology annotations
Aspect: biological process
Evidence codes: IBA biological aspect of ancestor; IEA electronic annotation

Genes annotated directly (3):
- hgd (homogentisate 1,2-dioxygenase): acts upstream of or within, IEA
- ttc36 (tetratricopeptide repeat domain 36): involved in, IBA
- zfp91 (ZFP91 zinc finger protein): involved in, IBA

GO term: obsolete tyrosine metabolic process
OBSOLETE. The chemical reactions and pathways involving tyrosine, an aromatic amino acid, 2-amino-3-(4-hydroxyphenyl)propanoic acid.
Identifier: GO:0006570
Synonyms: tyrosine metabolism
